Kinase: CSNK2A1 (casein kinase 2 alpha 1)
Species: Homo sapiens
Database: KEA3, STRING library
Content: functional partners from STRING

Associated proteins (2205):
RPL13, LHX4-AS1, PCGF5, WDTC1, YWHAG, FBXW7, HNRNPL, PDE4D, USP48, TLR1, NHLRC3, SF3B6, RET, CTDP1, SMG1, TRIML2, KMT2A, EP400, DHCR7, REL, TRIM64C, UBE2R2, HOXB7, CDO1, BUB3,
RPS29, ABCC8, AP4B1, COPG1, TNS1, UBE2V2, SAFB, MAPK14, SYNM, BRMS1, AURKA, EPHA1, TTC31, SLC12A5, CARD9, CDK5, ELAVL1, CBLN1, ABHD10, FKBP5, SCYL2, ILF2, TP53, ACIN1, NSD3,
TLR9, IP6K1, SIRT6, CDK17, KDM5C, EPHA7, TNNT1, RBM4, CREB3L3, CHORDC1, DDX27, USP13, FZD3, TH, EPB41L2, CEP170, TRIM34, POLR3A, H2BC3, CETN3, POLR1C, SETD7, RALBP1, NF2, SMNDC1,
H2AX, DKC1, ASCC1, SAC3D1, H4C4, CSNK1G3, YKT6, ALYREF, GAK, WDR36, RNF149, NOLC1, MYCN, CHUK, CBX1, LRRC52, CHKA, NCOA2, TAX1BP3, SF3B1, FHOD3, SAP30BP, SDC2, PSMD1, PITPNB,
TRA2A, ARF6, TFAP2A, TLR3, CPEB1, STON1, RUNX1, NCOA1, ANKFY1, FSD1L, QKI, MYL7, LRRN2, PRKACA, COPB1, ATF1, ABCC11, ANKRD44, GAPDH, EMG1, TRIM13, RRP8, LRRTM3, HSFX2, IFI16,
PRKAG1, LRRTM1, MME, PAK1IP1, CPN2, SOX2, SRF, BRD4, HAP1, RYBP, PIN1, STRAP, CHD5, PAK2, TXNL4A, RAF1, SMARCAL1, SMARCA2, ANP32B, CDK15, TRIM51, FBXL19, RPL18A, MORF4L1, C1R,
PDIA6, HNRNPM, ERN1, PPP1CA, DDX46, TXN, ZNF217, HLTF, APPL1, SERPINF1, ARNT, RAN, GAGE12G, OPTC, EEPD1, CHD6, POLI, TP53RK, BTNL8, SGPP1, NCOR2, TBPL2, LRRN4, PSKH1, TRIM24,
CDX2, CSNK1D, DUSP6, STARD10, TTC28, MDFIC, RPS14, RFPL4AL1, DQX1, ANK1, PPP1R8, EMSY, ZFAND4, ZFP91, DR1, SEC31A, EIF1AX, CBX5, TRIM58, TTC16, APP, NCAPD2, RPL17, RRP7A, DICER1,
LINGO3, PPP5C, TTC24, TAF13, WASHC4, LRRC58, FOS, PSMA2, COPS2, CDC42, KIF5C, CDC14A, INS, ATAD2, RBX1, PCBP2, NOTCH1, PMEL, GPR37, CDH13, DNAJB6, TRIM71, MID1, GSPT2, RCL1,
PAFAH1B1, RRP9, NAF1, HMGB2, BRMS1L, SP110, CCND2, CLTB, NF1, HDAC2, FXYD1, LSM12, TBL1XR1, PABPN1, FMR1, SUB1, DHX36, TCF7L2, RRP1, TRIM32, TRIM48, NCOR1, FXR2, PRPF40A, GNAS,
CPSF6, NOL3, LRRC26, IRS1, F5, SALL3, RNF11, RNF135, AP5B1, SRSF3, FKBP1B, ZNF207, TSSK1B, CREM, CHEK2, CAMK1, XRRA1, MAPK8, PFDN1, SMC5, LRRC1, OVCA2, RPL14, TBC1D15, ING2,
PABPC1, LRRIQ4, RRM2, TRIM47, ALB, LRRC8A, FKBP1A, API5, BSPRY, CLEC17A, SP1, SRSF7, ARL4C, THOC5, TSKU, PHF21A, SGTA, RPLP1, UGT8, RARG, STX5, SRXN1, CDC14B, TOMM22, HDLBP,
LUC7L, CDC50B, SRP9, ITPKB, NOP56, WAS, EIF4G1, FYN, IGF2R, PUM3, XRCC4, PDE2A, RPS27A, PRKDC, OCA2, NAPB, HSPD1, TBL1X, FAF2, DYTN, HDAC11, LRRC66, ACTG1, GSK3B, FKBPL,
EIF3J, HIPK3, TRMT112, CDC40, LIN7B, FTSJ3, PRPF8, FKBP3, CETN1, AATF, IFRD1, PIK3C2B, NKAP, FOXK1, HTATSF1, TRIM2, RAD54L, SRCAP, EIF2S3, LRRK1, PAF1, ATRX, HSF2, IRAK4, EEF2,
TRIB3, POLR2E, BRAF, HBS1L, UTF1, YWHAB, MAGOH, NCAPH, SETD5, HNRNPA2B1, LRRC15, RTN4RL1, PRKAG3, P4HB, SURF6, SP140L, RERE, RPL31, TRIM49, TRIM10, ESR1, ANAPC4, RPS4X, IBSP, YY1,
TRIM17, RNF113A, LRRC37A3, PNKP, IPO5, HNRNPA1, RPS2, RNF220, LRCH1, SMO, SP140, SND1, DLG4, EIF4A1, BYSL, C19orf53, COPE, CAMK1D, XRCC2, ACAT2, POLR2I, SP100, GTF2A1, GMFB, CCT3,
IGFALS, LSM2, SUGT1, SCNN1A, DDX24, TDRD9, HSP90B1, CSNK2A3, MBD2, PRKAA1, RPAP3, GRIN2D, GRB14, PHF6, CDK12, FBLL1, ABCF3, SNCA, H4C6, MFAP1, DUSP12, CFTR, EIF3CL, HEXIM1, YTHDC2,
HCCS, CTNNBL1, SUDS3, TTBK2, BBS4, KRI1, DCN, ASCC3, RPS6KL1, CDC25A, TRIM43, LSM4, COPS3, HMGA1, HDAC10, TDRD1, MYL5, PHF20, SNRPG, RAD54B, RPS6KA4, MGMT, DYRK2, RBBP5, SH3RF3,
MGST1, SHPRH, BAHCC1, CD82, ATF2, RBM14, CANX, CUL2, CDH1, TARDBP, RAD21, LINGO4, PSMA5, NAB1, ATAD2B, CASP8, APEX1, YARS1, RPS6KB1, KAT5, PURA, HSP90AB1, PIDD1, MYO18A, APBB1,
EFCAB14, ENO1, FSD1, PFDN6, FKBP9, ARK2N, BUB1B, FGF8, GNAZ, PPP6C, LRTM2, HSPA1A, EEF1D, BST2, LRRC39, RPL6, XRCC1, STIP1, PSMA7, MZF1, DHX32, RNF39, SEC61G, CDC34, MSC,
TRIM62, PI4K2A, NQO2, SAP130, ZNF705B, ARNT2, UPF2, CAV1, SPTAN1, EIF3G, UBE2C, STMN1, DUSP1, DNAAF4, BAZ1B, DVL2, RNF113B, SCRIB, TTC32, RANGAP1, MYL12A, ADIPOQ, DUSP23, KLF1, TTC19,
PPAN, CHCT1, TRIM59, OCLN, IFIT5, DDX51, TBCA, SRSF6, PDAP1, GOSR2, SMAD4, BSG, BICC1, SATB2, PPP4R1, TUBB8, PRKAR1B, PAICS, LGR4, RBBP7, TSR1, NOL10, NFATC1, HIRIP3, NUDC,
KAT2B, ABCC4, C6orf58, GMPS, IFIT1B, NCCRP1, EIF4A3, HSPH1, MIDEAS, RIOK1, DDX49, RFPL4A, TCF20, LMNA, GP1BB, BHLHE41, PIM1, SGK2, UTP3, RPL15, SPOP, ARHGAP21, PTGES3L, FURIN, BAHD1,
SLC38A2, NAA15, LIN7A, SPO11, ADSL, PIP4K2C, BCL2L1, WDR55, RXFP2, C21orf91, RNASEL, TMTC2, PYDC1, ATF6, ERBIN, ESF1, LRRC38, SMYD5, PKDREJ, CFDP1, GPI, IGF1, KMT5A, SPECC1, GNG12,
EIF3I, PARD6G, IMP4, TTBK1, EBF2, RPS15, EIF1, LRRTM2, GATAD2A, SEH1L, USB1, ISLR, NAP1L6P, H4C5, HINT1, SETD1A, PPP1CC, PDE6A, SYK, ABL1, MCM2, PLCG1, INVS, RIPK4, TRIL,
MAGOHB, AP1M1, LARP1, NAT10, ACE, KCTD19, GCH1, CDC5L, GPC4, PINX1, FKBP11, SMAD3, DHX30, SNX15, LRRD1, PRP4K, CDC37L1, DDX47, MYL6, DKK1, CCNL1, PAX7, CLTC, BCAS2, PHF19,
LRRC4, LRRC55, NCAPG, ARRB2, FGF17, APC, SIL1, CLIP1, RCC1, SREK1, TAF7, ERH, PITRM1, GNAT3, CCT7, RFPL1, SNRPB, ATAD5, PPP1R1B, NOTCH2, XRCC6, PIK3CA, DHX37, DHX40, MGAM,
RPS26, FZD8, PHLPP2, HEATR1, DDX3X, MSH2, SF3B5, AP3D1, MYH9, RPS18, SINHCAF, AGO2, CSTF3, DHX9, DDX39A, HDAC9, DDX4, RPL27, CFLAR, KLC4, SEC63, PPP3CB, RARA, RPS24, DHX16,
CDYL, NRAS, VSX2, HSP90AA1, TMEM65, ASNS, LRRC18, RPL27A, AP1S1, PDE11A, PHF20L1, PHF11, RTN4R, MAZ, TRMT6, SNRNP70, RNPS1, TP73, DNAJA1, NOTCH2NLA, SLC18A2, VDR, SH3RF1, TOMM34, H4C15,
SEC31B, EIF2S2, ANK3, MBD3, HUWE1, TGOLN2, NKX2-5, UBE2E1, MAP1LC3A, SYNGAP1, AKT1, TNP1, EEF1B2, PPARG, HNF4A, EIF4H, PTBP1, LEF1, RPLP2, NAA25, ARAF, EPYC, RRAD, NUP160, PSIP1,
YBX3, CCNA2, KDM6A, MYH10, IFIT2, GTPBP2, STK25, HDAC7, PHC1, RPL8, GNAQ, AKT2, RPS20, EZH2, PPP2R2A, PGR, NOTCH3, TIMELESS, EIF4B, CYB5B, BTF3, NSD2, TTK, TRIM35, PCNA,
LRRTM4, TRIM52, CTNNA1, RABEP1, TEN1-CDK3, FUNDC1, DHX35, MYB, NFKB2, LRRC19, LONRF3, HEY1, CDK4, OTUB1, OMD, TGFBR2, CDC73, PPEF2, KHDRBS1, POLR2L, GART, IRF2, SYNCRIP, CDK3, CASP2,
SARNP, WDR33, DDX43, SAP30L, AXIN2, RNF223, TBC1D20, LRRC37A2, PSMA6, LRP2BP, KANK2, DTYMK, FGF2, SUV39H1, GLI3, RRN3, UBE2E2, TRIM36, CHADL, CSNK2B, UTP15, FGF20, H2AZ1, RAD54L2, AURKB,
WDR43, CUX2, GSTZ1, SH3RF2, BMAL1, TBL3, UBE2G1, NDUFB6, TMEM121B, KSR1, LGR5, BTNL3, EXOSC7, CRLF3, SMARCA1, SRC, AP2S1, LIG1, FAF1, BZW1, CCDC106, ABT1, RELA, EGFR, TRA2B,
TRIM28, PA2G4, OGN, COL5A1, BACE1, KALRN, RPS16, WDR18, ZNF541, CHD9, TCF7L1, H2BC21, UBE2K, TRIM49D1, ACTB, UPF1, FCF1, FAM133A, DDX55, EIF4E2, EIF3A, MLH1, RBM19, SQSTM1, MAP1B,
KSR2, SNRPF, RNF43, SNRPB2, ZRANB3, MDM2, LRRC8B, DVL1, MAPK3, PPP2R5C, SFPQ, TRIM31, TFPI, RPS6KA6, SRRT, STK33, CHD4, TTC4, YWHAE, PPP3CC, PRKAR1A, CD44, LRTM1, TXNL1, GNA15,
HIPK2, PKD2L2, HDAC6, PSMD11, TRIM22, ANP32A, RPL34, LRIT3, FKBP1C, DBF4, IWS1, EIF3C, CPZ, GAS6, CRY1, S100A13, RAE1, PSMC1, MBNL1, RBMX, PPP3R1, TRIB1, GGA2, USP9X, PSMA3,
MSH6, SMC2, PKD2, CSNK1G2, TOP2A, RRP12, PI4K2B, H2BC17, HSPA6, POU5F1, FKBP10, CREBBP, DDT, RPLP0, PKD1L3, SOX12, PLD2, TTLL7, RAB11FIP5, BRF1, CNTRL, PASD1, PPCDC, CSNK1E, TSPYL2,
HSPB8, STAT3, BACC1, PDCL3, CALM3, BAZ2A, LRRC57, CUL1, SFRP1, RFPL3, RTF1, RTTN, LONRF2, SRPK3, PIM2, AHCY, HIF1A, RNF152, CCT6A, TRIM4, HSPA1B, EP300, SRBD1, YBX2, TRIM65,
TRIML1, PDE9A, PRDM10, MAT2A, MIER1, EBNA1BP2, KLC3, HNRNPF, KDM1A, NSD1, NTRK1, SHANK1, DBR1, SRRM1, VAMP4, PHF21B, SMCO3, RPL5, DNMT1, NRIP1, NAP1L2, LGALS3, FAM171A1, ZNF707, AGRN,
RPL9, LGR6, CPSF1, SUPT4H1, RNF112, GTF2F2, H4C16, RPL3, DDX42, AP2B1, SMARCA5, ETV3, A1BG-AS1, YME1L1, RHOA, TRIM63, MAD2L1, UBE2N, NUP35, HDAC5, BMS1, BRCA1, CCNF, UBE2I, PKD1,
BOLA2, XAGE5, EMC1, SRSF9, PMS2, NRF1, DDX17, PRKCZ, APOE, WEE1, DPF3, NANOG, FKBP14, CDC25C, PRNP, SF3A2, HASPIN, NOP14, KPNA2, SNRPD1, VRK2, PMS1, LHX9, TRIM73, RPP38,
MAPKAPK3, TCF7, PPP3R2, DHX15, RNF2, SMARCA4, NUDT16, CSNK1A1, DDX5, IPMK, IFIT3, YBX1, STK40, RPL10, TLR5, TPBGL, P4HA3, TRIM46, COPS4, LRRC2, CNBD2, NXF1, FGF13, GPR149, MYBBP1A,
HES6, EFTUD2, NPAS2, RSL1D1, MAF1, TFAP4, PI4KA, NACA, RPL26, CHD1L, PTCH2, AP2M1, ABCD3, DHX8, RPS6KA1, MAPT, SF1, HNRNPH3, PHF13, ZCCHC17, ARG2, PRPF4, LASP1, LRRC24, ACBD3,
PPP4C, CDK7, EXO1, PAK1, TNPO1, KLC1, MYF5, NCF1, FIS1, VBP1, RPL4, TSSK4, POLR2A, PRR14L, PSKH2, H4C14, CRB2, RNF7, CRK, DELEC1, STK26, CUL3, SRL, MAP2K1, CDK16,
ZNF670, HDAC3, SIRT5, NAA10, NUTF2, SALL4, INO80, TRIM6, TCOF1, PTCH1, TLR6, CD5, FKBP2, PHKA1, PSMA4, MAX, RNF208, RBM39, TTC12, RACK1, SRSF4, SIN3B, RPS27, G3BP1, LRRC32,
ETF1, KHSRP, CSTF2, FBL, LRWD1, YWHAZ, UTP14C, CDC50CP, DRC5, KERA, ZDHHC14, PPCS, LRR1, SHANK2, TRIM45, GNAI2, LRRC4C, EIF2AK3, BTNL9, CDK6, H4C3, HSF1, PTEN, FGF4, CDH17,
RBBP4, RPL18, RNF111, BUD31, PES1, EIF4E, L1CAM, WNT3A, CDK9, TPBG, DDX23, TRIM77, CCND1, SF3B3, TUBB4B, DTD1, FBRSL1, SNRNP27, ILDR1, TSSK2, BMAL2, NCOA4, TRIM21, CHD3, U2AF2,
TXNRD1, RPL12, SNRPD3, TLR2, FBXW2, HNRNPC, KPNB1, TAF1C, LIN52, RNF182, PER3, PDE7B, VASN, STK24, RPS11, RB1, GRIN3A, SSB, PRKAR2A, SRP19, USP7, PCF11, NFYA, COPS7A, H4C8,
PKD1L1, WRNIP1, RRP1B, EML1, PTPDC1, TBPL1, PHF5A, EIF3B, MTA2, LRRC37A, YWHAH, PDE6B, TRIM49C, RPS6KA5, SUPT5H, MRPL18, MAPK7, GABRR1, LGALS4, PPTC7, RFC4, MTA3, DNAJC1, GUCY1A1, DBF4B,
AURKC, GNAL, C8orf82, RUVBL1, SETMAR, PDE6C, EIF2S1, RRP36, DDX53, AKT3, TRIM39, ANKRD40, AP1G1, VTN, MAP3K19, PDIK1L, EIF5, FBXO10, RGS19, NAA50, TRIM15, FAU, SUPT16H, LRRC8E, HSFX1,
ZSCAN5A, NAE1, TRIM69, GLG1, PRKX, KLC2, BCAP31, PPA1, RPN1, NFKBIB, LRRC28, PARP1, PHF23, LRRC30, SNW1, NR1D2, TRIM68, PIMREG, LRRC69, PER1, PCBP1, PSEN2, DRD2, FXR1, RPL30,
PER2, POLR2C, TOP2B, LRRC4B, DNAJB2, RPS25, CSN1S1, WDR75, CFL1, TPK1, UBE2D3, CDC37, GLE1, FZD7, IGFBP3, THAP1, RPS13, HNRNPDL, GNAT1, FGF9, TAF3, EGF, PNN, MAP2K7, THRAP3,
NGDN, AIP, YWHAQ, LRRC70, GTF2A2, MAPK1, DDX18, RRM2B, WASL, ADGRA1, DACT1, TPR, LRIT2, UBXN7, RNF8, SNAPC3, NOP58, PACS1, FEN1, TRIM60, PNO1, SNRPE, KPNA5, PSMB7, ZC3H18,
AIRIM, WDR3, LRFN2, PSMD2, GRIN2B, IARS1, LPIN1, TAF1, PDE4C, CCT4, GCFC2, PNCK, RPL19, DUSP5, SLBP, PML, FZD6, PPEF1, IL1B, DNAJC2, TRIM25, KIF5B, SNAP25, BAZ2B, RWDD4,
ASIC3, PLA2G2A, ZC3H15, MS4A1, DECR1, IFIT1, FUBP1, EIF4G2, TMTC4, REEP5, PITPNC1, IGF1R, CDH3, CTNNB1, MIB1, COX11, XK, SHOC2, GOSR1, PSMC5, SNRPD2, MAP3K8, PIP4K2B, SIRT2, CRB1,
TRIM49D2, ERCC6, HSPA9, UBQLN1, CSNK1A1L, NAP1L5, FMC1, TEX10, NPM1, MPHOSPH10, GMNN, ARL6, RNF183, NEK2, POLD1, CSE1L, TSPYL1, SRPK2, GPS2, NKPD1, BPTF, ADCK1, RPF2, PHAX, ITCH,
NAP1L4, DVL3, BRWD1, ILK, H4C1, WNT5B, SAT1, DHX29, H4C13, LRRC53, BCR, H4C12, ASPN, CECR2, CCL26, ZNF326, EIF1B, MAST1, CD59, CDK1, ZNF668, LRRN1, TNKS, SKP1, GPN1,
TNRC18, GNAO1, BAZ1A, DDX41, GNAI1, MTA1, EIF5B, IKZF1, DHRS9, LRG1, SRSF5, MAST3, PPP2R1B, LOXHD1, IFT20, HDAC8, NHLRC2, BCL3, CDKN2A, TRIM27, AR, GABRR2, HCFC1, RBCK1, MYLK4,
SRSF1, SNRPA1, PPP2R5D, RIOK3, MFAP4, MRPL4, HNRNPA0, H1-0, FZD5, SUPT6H, MRPL16, LRRC7, FSD2, HSPA1L, PFDN2, TRIM64B, BRD2, DNM1, MAP2K5, PPP2CA, EIF2B5, AP1G2, SAP30, LRIG3, BCLAF1,
SRSF10, PDPK1, FGF14, PRRC2C, PIK3CB, CAMK1G, FKBP7, NNMT, PXMP4, TRIM40, OXSR1, SFRP4, COQ5, DHX33, TRIM66, RMND1, SDAD1, LRRC59, RPS9, F11R, BOLA2B, TTC33, PSMD4, DDX28, COMMD9,
ANKRA2, CYCS, IQGAP1, DHX34, SGPP2, DNAJA2, MYC, IMP3, HDAC4, SIRT4, ABCC10, CDC27, MYH14, GGA1, PODNL1, LRMDA, PRPF6, CLK2, NCOA5, GTF2E2, PSME3, TTC1, ANK2, ARRB1, SPSB4,
BUB1, GET3, HPRT1, EIF5A, MUSK, GRIN3B, MFHAS1, TMTC3, TRIM49B, RPS21, MRPL47, EIF2B2, KPNA3, GPATCH2, DDX31, SLC2A13, CLOCK, RBL1, CUL4B, ABCA1, EBF4, SMYD4, KPNA1, CCDC59, PKP3,
NRROS, RPL28, PDCD4, PTPA, NHLRC1, PPP1R2, PITPNM2, RCN2, FIP1L1, SH2D3A, AUTS2, BRD3, PTER, UBE2D1, TDRD12, ASH2L, PDE5A, APPBP2, CDK11A, CCN4, FKBP8, EPHA2, U2AF1, GLRX3, CDC16,
HSF4, MARS1, STK39, CDK2, TRIM33, TRIM50, TOP1, POLR1A, HELLS, HNRNPAB, TRIM74, S100B, SNU13, SSRP1, CSN2, SMARCC2, ERCC6L, GP9, TRIM3, HTR7, MAPK12, VHL, CHEK1, ATM, SRSF2,
SPIB, TRIM37, NFIL3, LRRC8C, TLR4, WNT16, STRADB, PLK1, THOC2, PACS2, DAXX, MXRA5, ZNF143, LRRN3, ARF1, COPS6, TIAL1, NUAK2, DHX57, CTR9, SPTBN1, YAF2, CALCRL, BIRC6, KDM6B,
KIN, PODN, PRELP, HNRNPK, SNAI1, GTF2B, NUP98, TCP1, SIRT1, FKBP15, DDX21, ABCC2, PRKAR2B, FAM20C, IMPDH2, USP5, PSMD10, PPP1CB, TRIM26, ADI1, LRFN1, STN1, UBN1, TRIM11, KIF1C,
NHLRC4, LUM, MAPK15, DDB1, KMT2E, LRRC20, CHD8, OGA, RNF114, ARHGAP45, TNF, SNRNP200, CDC50A, TM7SF2, GNA12, TRIM38, PPP5D1P, CRYZ, HDGF, SNX6, CMYA5, RPL22, GSPT1, PDE10A, DYRK1A,
BMI1, EIF3M, USP14, ISLR2, CALM2, HCFC2, NUP133, IER5L, XRCC5, ABL2, PHIP, PIN4, CBX3, METAP2, RDH5, PSMA1, TRIM41, M6PR, HPGDS, ARHGEF16, CASP3, MAPK4, TAF1L, DNTTIP1, FUBP3,
SIRT7, ABCC5, VRK1, TRIM61, EIF4A2, RPS23, EIF6, WRN, SMARCAD1, TBP, CSK, MEFV, CSTF2T, DNAJA4, RAP1A, HADHA, TLE1, TRIM5, PITPNM3, WNT1, GMCL1, PCGF3, HAGHL, CSNK2A2, SPI1,
APTX, PTPN1, OTP, H4C11, TBX15, EEF1G, NPHP3, COLQ, CLK4, NOC4L, VSX1, LCK, TRIM64, UBE2E3, FGF1, ABCC9, HDAC1, HNRNPU, LPIN3, HNRNPA3, UBA1, AXIN1, PKD2L1, NUP62, JUN,
RPS6, LSM3, MAP3K7, LINGO2, GAP43, TMEM143, HCLS1, ADRA1D, ARID1A, RSRC1, FZD2, RPS6KC1, DUSP13B, ABCC6, AP1B1, SALL1, EHMT1, PDE7A, SOD2, LSM8, TRAP1, BGN, RAD23B, RFC2, NDUFA5,
STX1A, PASK, ADAM9, RASA1, PITPNA, RIOK2, TTC8, SET, TAB2, LRRC10, MOS, TRIM56, KPNA4, RPS6KA3, DDIT3, RPL7A, PIK3R1, BCAM, SMC4, GRIA1, LRIT1, GPATCH4, NEDD8, PRMT1, DHX38,
RPS19, PIAS1, TNKS2, WNT5A, CDKN3, RPSA, TUBB, STK11, RNF186, ARCN1, MED6, EIF3H, STAT1, CHD1, SPAG1, PSMB2, NCOA3, EPRS1, RING1, DDX10, MECR, PDPR, DDX1, NOM1, RPL35A,
NMT1, SIN3A, RPS6KA2, NUCLEOLIN, HSPA8, TSSK6, LRRC10B, HSPA4, LRRK2, TPST1, FZD1, NME1-NME2, EIF3F, CWC15, RPL13A, SUMO2, PFDN5, NAP1L3, FKBP4, EEF1A1, SUMO1, MIB2, PRKAG2, CCNL2, POP1,
DDX54, SPP1, UTP14A, TMTC1, UBN2, ILF3, CCT8, SF3A3, RPL11, ELOF1, H2BC15, PWP2, DDX50, SLIRP, RPS12, PITPNM1, DPP9, POLM, STRADA, EP400P1, METAP1, SHOX, MAPK13, LSM5, AQP4,
CUL4A, CDK18, KDM2B, UBTF, MDC1, NUDT21, LBR, FIBP, CEBPB, PTGES3, IGSF10, NAP1L1, MEF2A, ODC1, SERBP1, ACACA, NNAT, RPL22L1, MAPK6, ZNF569, CHAD, CDC20, HMGA2, GOLPH3, EBF3,
SFRP2, RPS3A, MCL1, LRRC63, APC2, ARR3, ADH1A, ZNF554, KRAS, KAT2A, PACSIN3, HFM1, AIMP1, UTP4, ATR, PLEKHO1, PRKACG, RPS28, PRKAA2, CDKN1A, PHF12, MAPK9, DNAJB1, POU2F3, POMC,
TRIM54, PIK3R4, GRB2, ABCC12, IP6K3, BCL9, HRAS, GP1BA, PI4KB, DDX59, UTP11, ASCL1, ABCC1, PLRG1, SPSB1, MAPK11, IL16, LPIN2, CREB1, BID, PRPF38B, PRPF19, VRK3, IFT88, GNA14,
PIP4K2A, NFKB1, PDE4A, RBM34, IL6, IP6K2, CETN2, BRWD3, NOL6, RPS8, SSH3, KMT2B, SPRYD4, RUNX2, TMEM160, PPP2R5A, SRRM2, TRIM7, COPS5, CALD1, RUVBL2, TAF15, DHDDS, SYNRG, NIM1K,
CHTOP, SETD2, BDP1, PPM1E, ADGRA3, LRFN4, MATN2, NOP53, FGF16, PPP2R5E, EED, FGF5, RFPL4B, PPP2R2B, SNCAIP, MPHOSPH8, WDR5, GTF2A1L, GRIN2A, MATR3, LEO1, ARHGEF17, FYTTD1, RNF187, GNA13,
STK17B, H4C2, PPP2CB, ERCC6L2, EDF1, LINGO1, ODAD4, VPS11, DDX56, DEK, SCYL3, PDCL, SCYL1, RPL7, RRP15, ACTL6A, GRIN2C, PRKACB, CBFB, CEPT1, INSR, NR3C2, MAP2K2, SRPK1, LRSAM1,
MEF2C, MYL6B, FN1, BRD8, ECM2, FZD9, FOSL1, CALM1, CCT5, PCM1, NPSR1, CTNNA2, JAG2, TRIM42, NELFB, EIF2A, RTRAF, TRIM72, SLC39A7, SHC1, PPP2R1A, C1QBP, CASQ2, CSNK1G1, PPP2R5B,
NRP1, DDX20, MTFMT, PTPRC, PHC2, CCNB1, DDX52, PBRM1, DCAF7, DCLK1, MTOR, TSSK3, TRIM55, E4F1, RPS10, GSK3A, GTF2F1, DDX6, FLG, NFKBIA, SMU1, AIRE, NKAPD1, UTP18, NCOA6,
XPOT, NAA30, RPS3, TRIM8, METTL16, SGTB, ARPC5L, EIF2AK2, ITFG2, ISG15, CHD7, TPRKB, COIL, GNA11, UTP6, KRR1, ADGRA2, DDX39B, RASSF1, LRFN3, H3-7, ABCF2, PRPF38A, HMOX2, PSMB1,
PDCD11, XPO1, XRN2, MID2, MSI2, GP5, GSKIP, FBRS, FBXO28, ECD, CXCL1, TAF4, NUMA1, ZBTB11, EIF4EBP1, CRY2, PDE4B, HADHB, TAF6L, EIF4E3, TRERF1, CAV2, LRRC8D, FKBP6, SARAF,
HNRNPH1, PANK3, BRDT, GNAI3, LRFN5, LRRC17, HNRNPR, DCAF13, BLCAP, SAP18, ARHGEF4, RAB1A, PPP1R7, GPR3, FMOD, GADD45A, EBF1, OMG, H4C9, WDR46, OGT, UBE2A, RXFP1, GGA3, POTEF,
GYS1, SLF1, NIFK, ADPGK, KPNA6, HSD17B8, GNAT2, CDC25B, ABCC3, BHLHE40, ERMAP, GADD45GIP1, UBAC1, BTRC, RTN4RL2, SALL2, PTGS2, SPDL1, FAM151B, NONO, CCT2, ATP11B, EGR1, YARS2, FRZB,
EPHB3, PPP3CA, EPB41, TPST2, WDR48
